Organism: Homo sapiens
Source: DisGeNET, all sources
Class: Neoplastic Process

Score 0.3 or more (1):
CD274

Score 0.1 to 0.3 (1):
- TP53 (tumor protein p53)

Score below 0.1, mostly text-mined (4):
FLT4 HIF1A PDGFRA RPL22

Disease: Malignant neoplasm of thymus
UMLS: C0751552
